Relations of Homo sapiens PLEKHM1 in curated interaction databases, through Pathway Commons

PLEKHM1 interacts with ARL8B (BioGRID) [PMID 28325809, 36282215]; BID (IntAct/BioGRID) [PMID 21900206]; CTDSP1 (IntAct/BioGRID) [PMID 21653829]; DEF8 (BioGRID) [PMID 27777970]; EIF2S2 (IntAct/BioGRID/HPRD) [PMID 16169070]; FAM98A (BioGRID) [PMID 27777970]; GABARAP (IntAct/BioGRID) [PMID 25500191, 33452816]; GADD45G (BIND/IntAct/BioGRID) [PMID 15383276]; HNRNPL (BioGRID) [PMID 28611215]; KIFC1 (BioGRID) [PMID 27777970]; LAMP1 (IntAct/BioGRID) [PMID 33452816]; LAMP2 (IntAct/BioGRID) [PMID 33452816, 34079125]; LAMTOR1 (IntAct/BioGRID) [PMID 33452816, 34079125]; LAMTOR2 (IntAct/BioGRID) [PMID 33452816]; MAP1LC3B (BioGRID) [PMID 28325809]; MAP3K7 (BioGRID) [PMID 27777970]; MAPK1 (IntAct/BioGRID) [PMID 33452816]; MAPK6 (IntAct/BioGRID) [PMID 21900206]; MAPKAP1 (IntAct/BioGRID) [PMID 33452816]; MIOS (IntAct/BioGRID) [PMID 33452816]; MLST8 (IntAct/BioGRID) [PMID 33452816]; MOB4 (IntAct/BioGRID) [PMID 16169070]; MTOR (IntAct/BioGRID) [PMID 33452816]; MUC2 (HPRD) [PMID 12820725]; NDEL1 (BioGRID) [PMID 27777970].
PLEKHM1 interacts with NPRL3 (IntAct/BioGRID) [PMID 33452816]; PAFAH1B3 (IntAct/BioGRID/HPRD) [PMID 16169070]; PRR5L (IntAct/BioGRID) [PMID 33452816]; RAB7A (IntAct/BioGRID) [PMID 25500191, 27291868, 27777970, 28325809, 33452816, 34432599]; RAP1B (BioGRID) [PMID 27777970]; RHEB (IntAct/BioGRID) [PMID 33452816]; RICTOR (IntAct/BioGRID) [PMID 33452816]; RILP (IntAct) [PMID 25500191]; RPTOR (IntAct/BioGRID) [PMID 33452816]; RRAGA (IntAct/BioGRID) [PMID 33452816]; RRAGB (IntAct/BioGRID) [PMID 33452816]; SEC13 (IntAct/BioGRID) [PMID 33452816]; SEH1L (IntAct/BioGRID) [PMID 33452816]; SERPINB9 (IntAct/BioGRID/HPRD) [PMID 16169070]; SLC25A13 (HPRD) [PMID 16169070]; SMPD3 (IntAct) [PMID 16169070]; STX7 (IntAct/BioGRID) [PMID 33452816]; STX8 (IntAct/BioGRID) [PMID 33452816]; TOP3B (BioGRID) [PMID 35748872]; TPX2 (BioGRID) [PMID 27777970]; TRIM54 (IntAct/BioGRID) [PMID 31391242]; TSC2 (IntAct/BioGRID) [PMID 33452816]; VAMP7 (IntAct/BioGRID) [PMID 33452816]; VIRMA (BioGRID) [PMID 29507755]; VPS11 (IntAct/BioGRID) [PMID 28325809, 33452816].
PLEKHM1 interacts with VPS16 (IntAct/BioGRID) [PMID 33452816]; VPS18 (IntAct/BioGRID) [PMID 28325809, 33452816]; VPS33A (IntAct/BioGRID) [PMID 28325809, 33452816]; VPS39 (IntAct/BioGRID) [PMID 33452816]; VPS41 (IntAct/BioGRID) [PMID 25500191, 28325809, 33452816]; VTI1B (IntAct/BioGRID) [PMID 33452816]; WDR59 (IntAct/BioGRID) [PMID 33452816].